Set: Childhood Gliosarcoma
Species: Homo sapiens
Database: Harmonizome dataset DisGeNET Gene-Disease Associations
Link: https://www.disgenet.org/browser/0/1/0/C3899658
Set type: disease
Association: gene-disease associations curated from genetic association studies
Measurement: genetic association by data aggregation from genome-wide association and other genetic association studies

Genes (43):
ADAM17, AIF1, AIFM1, AKT1, BRAF, CCK, CCKBR, CCL2, CD70, CDK4, CTNNB1, CYP3A4, DCK, ESR1, FREM2, GFAP, GJA1, H3-3A, H3-3B, IDH1, IDH2, IL2, LHFPL6, MDM2, MGMT,
PDGFRA, PIK3CA, PIK3CB, PIK3CD, PIK3CG, PLAU, PPIG, PROM1, PTEN, SOX2, STOML3, TFPI, TNFRSF12A, TNFRSF6B, TP53, TSPO, TTC4, VEGFA
